Organism: Homo sapiens
Source: miEAA, miRTarBase mature

microRNAs (22):
- hsa-miR-128-3p
- hsa-miR-132-3p
- hsa-miR-141-5p
- hsa-miR-142-3p
- hsa-miR-192-5p
- hsa-miR-215-5p
- hsa-miR-218-5p
- hsa-miR-3120-5p
- hsa-miR-3185
- hsa-miR-32-5p
- hsa-miR-382-3p
- hsa-miR-431-5p
- hsa-miR-4652-3p
- hsa-miR-4743-3p
- hsa-miR-4760-3p
- hsa-miR-5197-3p
- hsa-miR-548c-3p
- hsa-miR-548u
- hsa-miR-5692a
- hsa-miR-6888-3p
- hsa-miR-7161-5p
- hsa-miR-8087

microRNA set: UBE2W
